Set: Heart (part 1 of 5)
Species: Homo sapiens
Database: Enrichr library Jensen TISSUES
Set type: genes or proteins expressed in a tissue or cell type
Resource: http://tissues.jensenlab.org/

Genes (14198):
SRPK2, MDFIC, SPSB1, PTPN9, CDO1, SELENOW, ZNF726, CSPG5, ALS2, PBK, ATP5MC2, SLC12A8, FAM107B, DFFA, PAK2, KLHL42, LPXN, SUSD2, ARHGEF38, USP20, GRAMD1B, SMCO2, TMEM161B, RNMT, MYCBP2,
FFAR2, UTRN, TCP10L2, FUBP1, ZNF134, BICD2, RHOA, UBAP2, SSB, SLC25A33, SCML1, BMP4, TRAK1, KLHL28, PROSER3, KCTD15, ZNF630, PILRA, EIF3C, SYT7, MYBL2, FCGR2A, ZBTB40, RPL37, ZG16B,
ATCAY, BCAT2, ISL2, FOLR1, TMEM222, PCNX1, USP38, COL4A4, RPL38, C11orf68, ACADVL, COPA, S100A5, ZNF274, HAX1, ZDHHC6, ALDH1L2, ZNF749, HIKESHI, DCAF1, ZNF385B, ASCC1, ZNF326, SNAP29, DHRS1,
PEAK1, RBFOX3, NXN, LRP2, MORN1, CCDC22, TPD52L2, PPP2R1A, JADE2, RDH5, ZNF738, CYP3A7, TRIM13, LONP2, NDUFA5, FBXW8, KCNC4, HSPA1B, SPATA2L, HAL, NECTIN3, DUSP5, MAP2, EDNRB, RPS8,
NR2F2, SLC26A9, RAB11A, COQ5, COG5, MAGEA2, WDR3, ZSCAN23, RAB4B, DACH2, CRTAC1, C11orf52, RAMP2, FLT4, ITIH5, NGLY1, MOCS1, ALCAM, ETV6, ZNF181, DENND4B, TRIM37, SARM1, PNPLA2, CCDC47,
SNX25, NLK, MBD2, SNTB2, EGLN1, FAM135A, PCDHB10, CFAP210, ZNF175, CENPH, CCL5, RGS8, RAB1B, SOCS3, TSPAN31, DOC2B, AGAP10P, IKZF3, GGACT, MTNAP1, PEX19, TCFL5, ASPA, H2BC14, DDHD2,
SMOC2, KCNN4, POLR1F, KCTD11, SPRY1, ADCK5, SPATA20, ITGA6, NCALD, COQ10B, CHMP1A, SLC31A2, NSMCE2, GTF2F2, ZNF781, TBC1D25, STOX2, SIK1, AHSG, CBR3, DNMT3A, TSLIG3B, MAP7D1, PIP5K1C, MNMIP1,
ANKRD35, PLAT, AXIN2, DYNC1I2, EXOSC1, LRRC71, RMND5B, PLD6, ACSL1, FAM241A, YBX3, POLR3K, ZMAT5, ERN1, SLC3A1, SVIL, FASTKD5, PPT1, NNMT, GCAT, ZNF658, DRC4, FAM217B, SUZ12, EPB41,
SLFN5, KBTBD7, HOXB2, TAC4, TIGD4, HLA-A, MRPL34, PAQR6, AURKB, RPL5, DESI2, STEEP1, CUL4A, USP18, FGFR1, SH2D4B, LTBP2, SYNPO2, PLTP, HSD17B8, SMIM14, ZNF780A, NUDT15, FBXO28, BTNL9,
DELE1, AMY2A, THRAP3, PSTK, IFIT3, INO80E, ARL2, PBX3, H4C14, RIMS1, GLRX3, DNAJC2, ETV3, RPL15, GSDME, HOMER2, SLC14A1, PM20D1, RMI1, PODN, RFPL3, ALDH1B1, TMTC2, ANKRD10, EIF4E3,
MFF, ACAP3, DPYD, GXYLT1, NR1H2, ERGIC3, JHY, CCDC86, NR4A2, IFT80, KCNH6, PCDHB4, DRC9, CHEK2, NOSTRIN, ANXA7, PHACTR2, HSP90AA1, SF3A3, CMTM6, THNSL1, UGT2B4, GOLIM4, CDK18, HOMEZ,
BSN, FRZB, POLR3H, HSBP1L1, RIPK2, RSL24D1, SPHAR, SDF2L1, CYP4X1, DNASE1, NPEPPS, PPP1R14D, WDR73, HYCC2, RPS4Y2, CEBPD, NID1, C6, RALY, HDAC9, KASH5, ABHD15, OGFOD1, MLLT10, 61E3,
MRPS27, TXNDC5, CD84, INTS3, HRH1, AMOT, MRPL12, FZD3, LARP6, MLYCD, CRAT, PRELID1, LAD1, NUP107, SERPINB9, ZNF879, RNF31, INPP4A, JRKL, MGP, CMAS, TUBGCP6, TOMM40L, OSBPL5, AKAP8,
FBP1, PC, DEUP1, ZBTB11, ACTR3, TMEM126B, STAG1, BAIAP3, BIN2, FAM13B, ADSS2, STRA13, SRC, GCDH, ITGA9, RGS9BP, CDC123, AGO1, GTF2F1, ADRA2C, BRF1, FZD6, F13B, KLHL26, CRACR2B,
SLC9A8, DACT1, TAF2, HOXB4, NOS1AP, TRAPPC6B, GREB1L, RNF185, GALNT18, ZMIZ2, TAF9, PRPSAP1, S100A13, ST14, H3BQZ7, MAPK13, SLCO4C1, QRFPR, ZNF319, GALM, CWF19L1, PPP2R5A, IGFALS, CCND1, C5orf24,
MR1, HIP1R, ZNHIT6, TOM1L1, IFNGR1, PPID, ARHGAP15, ARPC3, PRPF31, SPATC1L, ACTR5, WNT3A, YPEL3, TGFBR2, GBA2, SSU72, TM4SF1, CUL2, KAT5, CPNE8, MZT2A, ENSA, POMT2, MRPL22, PJA2,
TMEM39B, PDLIM2, TRIM65, PODXL, PDE6D, SLC2A5, TMEM91, CTNNA3, TPST1, POTEI, UNC5D, NDUFC2, ANXA8L1, TSLIG3C, PLAAT3, CCL27, TRIM4, NEDD8, ALOX12B, ESF1, METTL17, TERF1, ATOX1, ATG7, SP7,
CRP, FMOD, MAPK3, APBA1, ST13, NUP153, DSE, CLGN, OSBPL9, SOAT1, ATP6V1B2, TRIM24, SENP5, JMY, RUFY3, DLK1, CD40, GADL1, TSC1, IBSP, NR1I3, ZNF827, ANO1, NRXN1, RPP38,
SCARA5, SGTB, PAICS, CDC37L1, CNOT9, COMMD10, ARVCF, CXCL16, PCNX4, SSNA1, SEC63, SCGB1D1, ITPKC, PCK2, TUBGCP5, YARS2, ATPSCKMT, SET, CSF2RB, TFCP2, OARD1, IL27RA, SLC16A3, AMZ2, UPF3A,
NAA40, EPHA10, DYRK3, MUC16, CTSH, SF3B6, ZBTB44, POGLUT2, AGPAT2, EBF2, STX7, YIPF4, NPPC, SHOX2, INPP5A, PLAG1, CROT, LRRC57, MLIP, CSDE1, PYGL, RBM5, LPAR6, BBC3, DPP10,
CREB3, TMEM37, PFKFB4, CDKN2D, VPS26B, MTMR11, ELF4, CPAP, NCKAP5, AGAP1, ADCY9, LZTFL1, ST8SIA1, OR52N5, ATL2, ALG10B, SNX4, GNAQ, PKP2, TFAP4, TBC1D8, FES, EXOC4, GLIS2, GARIN1B,
FHAD1, TENT5C, RETN, MTMR1, FLRT2, LMLN, ABHD14A-ACY1, HCN2, CLCN7, CDC42BPG, TECPR1, TRMT5, DMD, BTBD16, IP6K1, LRRC37A2, ZBTB7B, FIG4, ZNF560, TBC1D10B, INF2, KCTD5, DDB2, NOMO1, ODR4,
WFS1, RGS10, RPS24, IDNK, RASSF1, IRF5, MED6, ITGB3, HECTD3, MYLIP, CEP68, SRSF3, UGP2, WBP11, SEC31A, ABAT, PNPLA3, SELENOT, RBM10, IDUA, B4GALT3, MTHFD2L, CORO2B, PROK2, TPD52L1,
DOCK1, ZNF699, VPS26C, RFX7, RANBP10, FKTN, IL27, TRUB2, KLRB1, OVOL2, KRT34, CHIC2, RAD51B, ZFHX4, CD28, CNTF, GPC4, DGKH, EPSTI1, FH, PSMC3IP, ALAS1, LCN6, WDR46, CPAMD8,
SLC2A7, NPDC1, ATRIP, EHHADH, OTOF, SP140L, BEND5, PHF7, PRRX1, PHPT1, CTNNA2, SEPTIN14, RPRD2, TRMT10B, GCOM1, BMX, MYL11, KCNIP2, PDGFA, CLPB, DCBLD2, PLEKHB2, RNF217, TRIM25, PLCH1,
HSPBP1, ZNF169, PLK3, ITGA10, SKA2, CACNG5, GALNT10, EPS8, ANP32D, TRIM38, WDR19, KLF12, RASGRP1, CRLF3, HNRNPC, MMD, COX7A1, CLDN15, MMEL1, TAF3, EVI5L, TTC32, SERPINF1, MIPOL1, MTARC2,
PRF1, MRPL48, TBC1D19, C12orf60, C16orf86, PPEF1, ROR2, ELMOD3, PTPRA, TOGARAM1, RNF44, MMP8, MPST, ARHGEF6, MAP3K2, PRKCB, ELF3, TFB2M, PAF1, MIF, AATF, NDRG1, PLA2G12A, C1QA, ATP1A2,
SYNGAP1, TRMT11, TAX1BP3, GPI, RAVER1, NAV1, PLA2R1, RIN1, LRRC2, CLSTN2, WNT6, SSBP2, FAM219A, ACYP1, DIO3, BLOC1S5, KIFC3, EEF1A2, NUFIP2, GTF3C3, LMTK2, CREBBP, C21orf91, SLC30A4, TLR6,
USP3, EPB41L4A, PCBP2, STK40, CDC25B, NAA38, KXD1, CLEC3B, RAB9A, WDPCP, OSTF1, RGS7, MAPK9, IKZF5, SACK1E, HBA2, HAUS1, TAPBP, HSPA6, SHFL, MARCHF8, HCK, BDP1, CALML3, UGGT1,
PPP1R15A, TBX21, SLC4A7, HPCA, SERF2, CHCHD6, TRIR, P3H2, COXFA4, SHLD2, EXOC8, HNRNPL, H3-3A, PLEKHG2, SYNE3, TMEM123, HPSE2, C3orf38, TH, TAF11, LIMD1, HMBS, AIMP1, GEMIN5, ZNF329,
TCF7L2, FZD8, HEG1, PP2D1, TSC22D4, AKAP17A, CDK2AP2, NCAM2, KLHL32, MAPK15, CNOT4, RUFY1, KIAA1549, SNRNP25, SLC25A44, BTBD9, CSRNP1, PLCB2, ASPN, UNC45A, CCL23, ZNF106, CDKN3, CEACAM1, LOX,
TWF2, AGA, KCNJ2, IGIP, CDC5L, SRSF1, DNAJC30, POLR1C, SCD, GPC6, AKT1S1, PTPRO, KATNBL1, POU3F1, RBSN, GPT, PEX12, DMAC2, PITPNM1, TAF1B, PABPC1L2A, DYRK1B, H2AC15, DNAJB12, PPM1G,
GRID1, EXOC2, TMEM101, TRMT13, ZNF583, LPAR3, CDC40, SLC41A2, H6PD, ARHGEF18, C9orf85, TCEAL3, FAM234A, JPH2, TECTA, AK3, NUCKS1, ADAMTSL5, HYDIN, ADCK2, PRRX2, CDKL3, RHOBTB2, DCAF6, SP110,
USP43, TFB1M, GRP, DALRD3, SPTBN5, EPDR1, HEMK2, ZNF398, IL18RAP, CRY1, C1orf162, MEA1, C6orf136, AKAP1, HNRNPF, CHST9, POLR1D, NRAP, TCF25, RXRA, GLYR1, IFIT2, TXNRD1, ZNF548, TXLNA,
SLC12A4, PCSK6, USB1, ESRP1, HNRNPCL1, BPHL, CC2D2A, SCCPDH, MROH7, MDM2, RARB, PIEZO1, CCDC125, AGFG2, SPAST, TMEM245, SAMHD1, TMEM62, ALOX5, L3HYPDH, RPS6KA3, CFL2, SESN3, PPP2R5B, ACVR1B,
HAND2, MRPS22, DNAJC25-GNG10, ERG28, METAP1, PRPH, MISP, ZNF580, MAN1A2, BMP10, THAP12, SANBR, OPA3, RNF181, ZNF880, COX11, RAB11B, HAUS7, DEK, POM121, MICOS13, FBLN1, SLC5A9, MAPT, IGSF6,
PIAS1, UPF2, FAM81B, TMCC2, TUBB, RAPGEF3, WWTR1, GLRB, MDH2, NME1-NME2, AASDHPPT, TMEM167A, PAFAH1B1, CDK8, NRP1, BRAT1, SRRT, ADAMTS14, MC5R, ATP1B1, SPDYE3, METTL15, AGBL4, POLL, CNPY2,
VPS39, CREBL2, SEPSECS, C10orf71, SLC30A8, MAN1A1, PKN2, MON1A, PSTPIP2, BUD23, STK11IP, GPAT2, IKBIP, MRPS25, POFUT1, LYPLAL1, HSPB7, OTUD4, ZNF487, USH2A, RPS12, CLNS1A, RANBP17, ARCN1, MYH11,
DOK1, CDS2, OTX1, LIMD2, DMRT2, CDA, STEAP4, ABHD6, MLL4, TMEM132A, ATF6, PRMT2, RASL10B, EDC4, A1CF, CACNA1B, CAST, CCDC78, RFESD, IFT20, LRRN1, FLOT1, BCS1L, PPP2R5D, SYNRG,
ABHD16A, VCF2, AARS2, HLF, PRKAB1, H3-5, ABHD4, MRPL23, NUTM2D, MYO3A, MYOCD, CCDC122, PHYHIP, PTOV1, ATG2A, FOXH1, ZNF518B, TJAP1, APLP2, RAB6C, ZNF251, COG2, PM20D2, TUBB2B, SNRNP40,
DARS2, TOMM5, IRX5, USP13, IRS2, GINS3, RETREG2, ELMO3, HSF4, ANGEL2, HRC, CDC73, ECHS1, ASF1A, ARX, RLIG1, CMTR1, LSM1, CISH, RPF2, PPA1, CT45A1, RNASEH1, BMP1, CLN5,
ANKRD9, LRATD2, CFAP161, NABP2, SLA, NMB, ATG3, SUSD6, ABI2, NGFR, POLR3D, PNRC1, METTL25, HCFC1R1, STAT1, PLEKHG4, ZDHHC18, ZNF619, GBF1, HSDL1, UQCR11, MCM9, HSPB3, CD93, URI1,
TMEM131L, CA1, USP11, SMTNL2, ZNF101, MYH10, CTSC, SPATA31G1, WDR4, SLC26A2, HDDC2, ATG16L1, FBXL12, E2F5, RBMS2, UNC80, TRIM15, MAP3K21, CLOCK, LRPAP1, GPALPP1, SEC11A, RPL14, DDX39B, BTBD7,
TNNI1, MPLKIP, WDR26, ATP1A3, SLC2A10, HEXB, ENPEP, YLPM1, OLFML2A, MINAR1, PGBD1, RCN3, SLC3A2, TIMP4, QARS, CRYBG1, ARFGEF2, ZFAND1, GALK1, EIF1AX, TENT4B, HDGFL1, ALPK2, CEMIP2, IFT38,
SGTA, PSMD5, NFE2L1, FGG, SGSH, KRT74, GPR146, EFCAB8, DDX55, ZNF721, APEH, AK2, OSGIN1, TAP2, MTMR3, SERPINB12, ADAMTS6, KRT6C, ZNF382, WNT5A, EPS8L2, CERS6, RBBP8NL, MXI1, MFSD8,
ABCA13, SGCA, WASHC3, DOCK4, FAM221A, CREBRF, HOOK1, NDUFA8, NSA2, EXOSC3, RNF113A, RRAGD, NTMT1, HGF, HS3ST1, KIF20A, DKC1, SLC16A10, SEPTIN4, ABHD17B, GNG12, S100A4, VOPP1, TRIM68, PATL2,
AP2M1, ADAMTSL3, SLC25A1, ADAM32, SFRP2, BRMS1, RAB5IF, KRT5, CLINT1, USP54, DNASE2, REPS1, ACSL6, ANKRD34C, ART3, PTGES2, ATP6V1C1, CXCR2, MED14, SZT2, TTC39B, KCNB2, PLXNA1, ZSCAN5A, ATP6V0D1,
GPATCH4, STX19, FBRS, MEIOC, POLR2C, BMS1, GALNT11, CCNT2, HNRNPD, USP1, GRB10, INPP5B, COL12A1, ZNF559, COL3A1, USP29, SPMIP2, PRPF6, ZPBP, TCEAL9, DIP2A, CYP20A1, KLHL4, KRTAP13-1, KRT75,
KLF2, H3C2, GNRHR2, E2F7, DLEU2L, RPL30, PPP1R10, TRIM69, MPG, MTRF1L, DTX3L, ZNF707, SDHC, PLEKHM2, RCHY1, BTNL2, SCPEP1, ABLIM1, LGALS3, MTHFR, NLRC5, ITM2C, CNNM2, RSPH4A, HHEX,
CPVL, CCDC68, CROCC, PRND, SUSD1, TP53, ZC3H12D, ZNF428, ABCG1, EXOG, MRPS16, TMEM63B, ATG4D, PREX1, MT4, EXOSC2, KANK3, PDGFB, HIGD1C, GCSAM, PSMD1, NFATC4, PMM2, NFIC, LCE1D,
TFPI, AQP6, CNTN4, VPS41, PRH1, IL17RC, PNMA6A, MRPL11, RUSF1, CDC26, SERPING1, ZNF552, MYT1, L2HGDH, ZBTB10, CCDC59, MCM3AP, ESCO2, SLC60A2, FXYD3, TMEM64, SCOC, DNAJA4, PPARG, FGD3,
RNASEH2B, ITGBL1, SNX20, DCBLD1, H2AZ2, TAF9B, KCTD3, CCDC83, F9, PSMA7, REST, SLC4A2, CYSLTR1, F7, ANGPTL7, ANKRD20A4P, TKT, HPD, OGDHL, ZNF503, KRT4, KDM2B, MAVS, EML4, TEC,
DDX21, PPP1R13L, HSPG2, TSPAN11, CYRIB, MAPRE1, B3GNT7, CLEC16A, AKR1C3, RPS23, UBE2Q2, CCAR1, USP4, EIF2B5, HENMT1, PHF3, IPPK, IRAK4, VPS37C, RPS19, DHX33, HRCT1, UBE4A, CCSAP, ZNG1E,
MTMR6, SLC16A7, MRPL16, PTGES, EEF1AKMT1, COX17, GPR161, G3BP1, ST3GAL5, MCCC1, AR, H4C5, AKR1A1, HP1BP3, PCDH20, C19orf25, SP3, CLEC4E, FAM185A, ZNF709, GALNT13, SCD5, PTGER1, SMARCD2, NFATC2IP,
NFYA, HAUS6, GTF2A2, NAP1L5, RHPN2, RYBP, MRPS28, ACACA, PRPF39, CTC1, PDCD6IP, GFER, H2AX, ADK, FARS2, FGD2, MPP7, MRPL45, SH3YL1, SLC2A13, HECW1, NECAP1, ENDOD1, AKAP8L, ELOA3BP,
CPE, ZBTB48, CAPN10, CHURC1-FNTB, SERTAD4, FOXJ2, HS2ST1, GYS2, NSMCE4A, SPI1, ZNF621, TRADD, SPNS1, PHLDA1, PACSIN3, CCDC6, UBL5, SCGB1A1, AFAP1L2, GOLGA2, SCG2, MMUT, XPO1, PITPNA, ACKR4,
ADAMTS15, ZNF763, GATA4, TCAF2, RALGAPA1, PSMA5, IGF2BP3, PPP1R3C, PWWP2B, ZNF444, NEDD4L, NEK11, PAN2, CCNQ, AKTIP, CCDC102B, USE1, AIFM1, ZNF627, MAP7, MYOT, CLIC3, C9orf72, EIF2AK4, CCDC152,
COL18A1, HKDC1, NSD3, C6orf118, GSDMB, EAF1, CCDC9, RAB25, UCK1, FBXL5, SRXN1, VCAN, PLXND1, DSCAM, LDB2, C2orf69, HSD17B6, EZR, TMEM33, ING2, HDDC3, AGPAT5, TPMT, DNAJC6, FGFBP3,
CEP83, TUBGCP3, MTERF1, APOM, DNAH6, INTS6L, PRPF38A, LILRB3, DNASE1L3, SMARCA1, VPS52, PALD1, PLIN1, DNAJB7, COL1A1, SLC29A4, MAGEB2, SERHL2, VAMP2, RPL36A, FTO, PTMA, SUMO4, STX4, BANK1,
SULF2, EGFLAM, DDX60L, RAB3D, RYK, KLF8, SRI, UBN1, APIP, RNF167, PIK3C2A, MCM7, FAM114A2, ULK2, PSPC1, TUBGCP4, SEM1, FOLR3, OBSL1, BCLAF3, ATP10D, CREM, KLHL9, TMEM231, GMPPB,
PLAGL2, AK1, CMTR2, POLE, SACK1B, RAB5A, ADORA3, GLB1, ARFGAP3, TIMM9, DNAJB6, BKGD, RRP36, SASH3, ARHGEF39, RPL36AL, INHBB, PEX16, MOB3C, DPYSL3, KPNB1, NDUFS1, SLC25A26, TMEM141, LZTS1,
RAB24, C8G, ZNF264, GSTO1, TMEM38B, HELZ, SARDH, GPN1, FBXO45, LMBR1L, ZNF410, WRAP53, PIM2, UNK, BICD1, RPL26L1, IPO7, SSTR2, ITPRID1, MLF2, ZNF334, MYC, PTPMT1, MAP1S, PELI3,
ARL5C, PPP1R1C, ATP7B, GPR176, PLEC, IKZF1, EPG5, CLDND1, UBE2J1, SELENOI, SLC15A1, ACOT9, SPRED3, ABHD18, ADAM33, PPP1R12B, LMOD1, MESD, ECPAS, KCNA5, ITCH, TBXAS1, HCN4, TRIO, CNTFR,
SGCE, PDZD9, CD320, PTPN12, DDX18, SSH3, CDK5, ACTN2, RARA, CSF3, ELP1, ZNF529, USP21, NOTCH2, KRT84, MARCHF2, PLEKHA5, ABHD8, ADAM15, ARAP3, PRR13, TMEM242, VPS13A, NOL12, LAMP1,
BNIP3L, HIF1AN, S100A6, PHF20, PRR16, RAPGEF5, SLC2A1, PMS1, USP40, ZRSR2, ZFAND5, TC2N, VSNL1, TSPY2, ITIH2, BRDT, FUT3, CALCA, BIRC3, SLC26A7, TMEM42, CSMD1, TRAF5, KCNK3, PTGR1,
PCDH10, STING1, MRPS23, TSPY8, TRAPPC9, GRM7, ZNF813, E7EQL1, PGK2, AL583828, PRAF2, MAST4, TNIP3, RSRC1, TSC22D3, DGCR6L, DLC1, HVCN1, STMN1, PTP4A1, GPR156, TBC1D22B, PPIL3, TTC6, SMG5,
HTATIP2, CDH13, STIP1, MTRFR, IGFBPL1, CORO1C, CXorf38, TM6SF2, BDH1, ZNF555, TMEM234, CLK3, SMAD5, CRHBP, ERAP1, CA12, TMEM109, CRTAP, SLC9D1, DOHH, DCP1B, MINDY1, MROH2A, DGKE, SELENOK,
PDPN, ARMC1, NUDT10, NCBP2, PDGFRB, BTBD3, FAM149A, C2CD3, APOH, CLEC10A, LTA4H, CHKA, RESF1, ZKSCAN3, ZNF546, AKAP12, PORCN, HNRNPUL2, RNF34, KRTAP3-2, SAMD4B, SLC6A13, DOP1B, MT1F, EVI2B,
CMSS1, PIP4K2C, DCK, FXR1, DDT, METTL13, GPAT4, LAX1, WDR47, POF1B, GALNT2, MAPKAPK5, SLIRP, ESCO1, NR4A1, TSPAN18, TMUB1, PVR, CPNE5, PIK3R4, FOXP1, MAB21L2, SELENOM, OSBPL10, RFPL1,
MAN2A1, MTBP, MAGOH, DTNBP1, MGAT3, SIRAL1, NGEF, TAP1, ITPKB, COL16A1, SLC25A25, GLYATL1, CGGBP1, ZNF540, ERCC1, IER2, CLDN6, ITGA7, PTPA, LRP10, TPM3, FLT3, MED10, BCKDHB, MED27,
FBXO38, WSCD1, MED4, ANKHD1, CCDC40, LMBRD2, KLF7, RENBP, SPOP, MPI, KLHL31, HSD3B1, FKBP8, MAP2K4, ZC3HAV1L, AFG3L2, SRRM2, SEMA4A, TTYH2, RCOR3, SRSF2, GALNT9, IGFBP6, MEP1A, SLC30A6,
LIAS, KRT23, ZNF420, ITGA2, YY1, PIPOX, RELL1, FAM151A, FRMD3, RPP40, CSK, SNU13, CASQ2, TP53BP1, KIAA0513, PDZD11, CCNT1, FAM110A, MYH3, PTPRE, SNX2, LAGE3, NR4A3, ZBTB14, PAX7,
SLC31A1, ARHGAP10, PTPRC, THRB, FHIP1B, MRPS18B, ALKBH6, ATL3, IGF2BP1, CEP85, MTCL1, DENND2B, HTT, KPNA5, GPR75, CCDC77, FGFR3, IQGAP3, ITGB1BP1, LINC01599, CRAMP1, SMAP1, FIS1, LRRC17, PAIP2,
TOB1, U2SURP, GALNS, NDRG3, ZNF470, ZNF784, AADACL3, MIEN1, OGFOD2, PCDH11X, RACGAP1, TSTD2, SERF1A, MAPKBP1, CISD3, WDR64, GPATCH2, HIP1, GALNT15, MYBBP1A, RAD9A, ELL3, THOC1, NAGLU, LVRN,
COPZ2, TARS3, MAP4, ZBTB39, MUC2, SH2B1, CASQ1, ASCC2, SMS, SLC30A5, SCRN1, POGLUT3, NCSTN, AKT1, DYRK4, SMAGP, ALDOB, SRP72, GLDC, CSNK1G3, SNX30, CHMP6, PPP4R2, CHERP, FOXC2,
RCN2, GATA6, GSE1, CMTM5, IAH1, USP47, TFPT, DPH2, ILK, HMGCLL1, THAP5, NCAPG2, WASL, KATNAL1, SIRPB1, GRHPR, TMEM41A, GPS2, ENO3, SUPV3L1, LRRC8C, ZER1, ABHD17A, NPL, ADAM22,
COL6A1, ICA1L, SPOCD1, SNN, PHLDB1, TBK1, BPGM, COL1A2, PHF1, STX5, DZIP3, UBE2Z, C1S, INO80B, EEFSEC, GNGT1, ABCB5, JAM2, DNAJC21, NDUFA13, MFN1, CLEC7A, DOCK3, SIVA1, KLHL10,
IDH3A, TES, REEP2, DUSP28, LPAR1, NDUFS7, MRPL50, KRTAP2-2, MNAT1, ABCC5, RAPGEF1, BROX, RAD52, BET1, DHX16, Q9UHT3, CAMK1D, KCNK6, RASSF7, SS18, SCAND1, CASC3, FBH1, PSAP, HOXC6,
PTAFR, B9D1, HLA-DQA1, BRICD5, THOC6, HK3, IRAK3, GULP1, LDHAL6A, ST8SIA5, LSM12, TSPAN3, ZNF544, FHDC1, LSM14B, TSPAN17, PIGP, LGALS9B, CFAP298, IMPA1, TPSAB1, RPL23, AKIP1, RTF1, REXO1,
NME1, LRRC37A3, TMEM161A, BCKDHA, NDUFAF8, TMCO1, RND3, NDUFA7, TIPRL, COA1, DNM3, RABL6, TUT7, PAXX, RNF222, FAM120AOS, SMUG1, MXRA8, TMEM131, LEF1, NCLN, FBXO27, RIT2, ADAMTS9, ZNF268,
SPRY4, FCHO2, RBM26, LAMA4, NUCLEOLIN, UBE2E3, RRP8, FANCI, ZSCAN31, TAOK1, TRPM6, CLSPN, HRG, ZNF641, MECOM, ARID2, CEP131, TOE1, WASHC4, SMPD2, S100A12, SLTM, CPT2, PPP2R3B, KAT2B,
ZNF787, CYTH1, UCK2, SMIM15, KRT72, ARHGEF7, CASP1, ZNF324, LONRF2, CHIC1, KCTD19, NUDT4, AP1AR, RHNO1, PDGFRL, PLA2G15, GDF11, DPP4, CERK, LIN7B, NOVA1, SYNC, POLD3, LGALS8, COX7A2,
VCL, LRRC42, KMT2D, MED25, SCLT1, CENPL, PPP6R3, PAN3, NDUFA9, ATP5F1B, NIF3L1, SASH1, KBTBD12, NCOA2, BMERB1, VPS13B, PIGX, EPHA3, DNAJB4, TCIM, LRRC75A, XPR1, C11orf65, GNB1, ZEB1,
KANSL3, PPIP5K1, CTBS, TAF1, CRLS1, LHFPL3, RSBN1L, FNBP1, PPARGC1A, MED9, KBTBD4, NCKAP1L, ELOVL5, FGF12, SDC4, UTP14A, ISOC1, DSCAML1, IL3RA, NEIL2, TTC29, XAF1, CHST15, C1orf122, RFTN2,
TCAP, TLE4, MEF2A, TESK1, CTBP2, MRAP2, DSG2, CTNNB1, ARHGAP9, SPMIP4, CCDC178, RANBP6, ADAMTSL1, CAMP, MMRN1, HIGD1A, LCAT, CACNA1S, FOXJ3, ZBTB38, CYTL1, CYSTM1, SLC16A8, ISLR2, SNAP23,
AGGF1, FARP2, ZNF567, INPP5D, KCTD13, OSTM1, GALNT1, RCOR2, SCRN3, MT2A, NLN, SFT2D2, H3C6, FANCF, MRPL46, ARIH1, OSBPL11, ZNF347, TPK1, ANKRD6, FOXP2, APBB1, P4HA1, CLEC4F, STARD4,
TMEM41B, RWDD2B, YJU2, KCNG3, IL10RB, THAP6, AHNAK2, GRWD1, INCENP, TLR8, DYNLT3, EPHX1, MYLK2, TAF6, GGA1, KIF13B, HLA-DPB1, HLTF, FAM241B, CDC27, PAFAH1B2, CPEB3, PIN1, TIMM17B, SEC23A,
TOR3A, RPRD1B, TJP2, CIB1, H3C14, DNAL1, RFC2, CRKL, TRIM35, TMEM106B, BCL2L1, KIF4B, ARPC5, ITGB8, PROSER2, FKBP7, CHMP5, Q8NAT4, AAK1, RBL1, SEPTIN8, ZNF207, SPMIP6, PAPSS2, KCNE3,
UBALD1, SLC41A3, SYT8, LUC7L, PLCB3, IL6R, VWA3A, HAS3, MEAK7, CCDC89, SELE, GLMP, SNX5, KMT5B, DCAF16, PHACTR3, KCTD10, TMEM88, DUS4L, SMARCD1, CFAP20DC, GNL2, PPP2CA, DZIP1, HPRT1,
VPS8, PEX11A, CKAP4, ALDH1A1, FSAF1, TMEM74, PCDHB15, ZSCAN22, E2F8, PIK3IP1, SHBG, PEF1, CIT, ZNF185, MNDA, LSM7, FCGBP, PAM16, CEP120, TLR9, UNC5C, NCBP3, SLC8A1, NOTCH4, COL4A6,
NEK1, FAM8A1, E2F3, FAM53C, ZNF584, PPP1R2, AQP3, ZSCAN20, DOK4, ADSL, HSPA14, CHRDL2, ADAMTS2, HYCC1, IFITM2, MBLAC2, COA3, GPAM, KIF1C, GREB1, RASA2, IKBKB, ZNF484, ARMH3, GPR155,
LPP, LRRC4C, GRM2, BCL9, DHTKD1, DNAJB14, TIMP3, ZNF670, VASP, SBNO2, MAK, AFMID, BEX1, HSPB2, TBX2, TCF12, TPX2, VPS13C, HINT2, NUP58, RAMP1, NAF1, RBFA, TMEM204, DUSP9,
CS, CAVIN1, THEM4, RBMX2, NUDT3, FBXO41, MDP1, GTF3C5, TNFRSF21, RICTOR, MORN4, GGCX, HOATZ, GPHN, NCKAP5L, FMN2, TDRD3, CLEC1A, NUDT21, TMEM65, LNP1, ARHGAP42, CELSR2, ATP7A, MZF1,
PTGFRN, ARMCX3, MPDZ, AGTPBP1, FADS1, KIAA1586, ANKRD50, NF1, PLEKHF2, BRIP1, CEBPZ, STXBP1, CDK20, PARP10, KIF15, SPP1, PLPP3, VDAC3, TNFRSF10C, TFDP2, RPIA, ARL3, CBLL1, STMN3, GPR137,
JPT2, SKIL, COL4A1, TBC1D31, FMO5, ZNF549, TOPBP1, INMT, DNAJC9, SNCA, GDPD1, MMP25, ZNF732, FLG2, GATD1, CSTB, TAS2R14, PPFIA3, DIAPH1, GPAT3, WDR1, MRPS17, ZNF606, DMAP1, RIOK1,
NHSL3, DLX5, PSG2, H4C13, MXD3, R3HDM1, OXNAD1, CYRIA, MOGAT3, TPCN1, FIZ1, PIM3, MRPS18A, SCMH1, GPR141, CACYBP, GAR1, SIK3, PRKCD, H2BC8, ARL5A, C1QB, GIPC1, ITGB3BP, XTBD1,
NRAS, MYEF2, GGA2, ELMOD1, PTDSS1, ADAT3, RAD54L2, ARFIP1, HOMER1, ZNF524, MRPL28, COL6A6, TUBB8, MLXIPL, TUBA8, ARAP2, DHRSX, ELOA, MAP1A, APRT, SCARA3, BFAR, DHRS11, YDJC, CYTIP,
HNRNPA0, MT1G, NCOA7, SETD9, SCG5, ACOT13, KLHL12, LRRC37A, KDM4B, PNKP, SH2B3, TLDC2, ICE1, TLCD4, RNF166, KIF5C, KRT33B, PIP4K2A, ABCE1, PITPNB, PARM1, EIF3J, PSMA8, ARRB1, ITGB5,
LAMC2, GDA, SUPT6H, WNK2, C3orf36, DPYSL5, RBP4, CMPK2, HTRA3, NXPH2, SPINDOC, EFCAB11, NOL6, SF3B5, GNG2, GFPT1, ATP11C, C1QTNF7, AP3S2, LDOC1, RADX, NUBPL, SCN5A, HLX, IKBKE,
EGR3, ATP6V1B1, EIF2S2, TIPE1, DDAH2, SEC61A1, S100P, CD46, CA13, KCNS3, L3MBTL2, URGCP, SENP2, NCOA6, MAT1A, HRNR, QNG1, S1PR1, GKAP1, FAM162B, SLC45A4, CPSF6, GCA, NPAS3, SLC35B4,
H2AC7, MYH8, DNAH9, RBBP8, PFN2, STK11, TBL2, PIAS4, ARHGAP29, ERG, DENND1A, TRAF3IP3, FLACC1, MYH9, GALK2, OR5T3, MTSS1, UTP23, IL18BP, LYRM4, KIAA0319L, SNRPC, ITGAV, BACE2, USP22,
ACYP2, PAPOLG, MGST3, ZNF764, INPPL1, BMAL2, MYO1G, CHMP2B, LIMCH1, DOCK10, MACROH2A1, POLR2B, ASB15, KLHL40, GPRASP2, TMED2, TRIM45, SLX4, MOG, TKFC, GBP4, AREG, METTL3, THAP11, ZDHHC13,
TMPPE, CELF1, JAK1, NUTM2A, NKTR, ANXA8, FASTKD3, SNRNP35, SERPINA9, PARN, ESAM, PROM1, CYBA, TGFB1, UBE2D4, ZNF322, BCL2L14, CWC25, CPT1B, DPP7, SELENOF, SIRT3, SIX5, LIN28A, ZNF521,
EIF1, JDP2, FAM107A, SMIM8, DNAAF1, ATF4, YPEL5, EXOSC8, LRRCC1, GTF2B, WASH4P, NAB2, GTF2IRD2B, C2orf15, NFXL1, GEN1, GPSM2, FER, CCDC18, SLC25A6, IRF2BP2, ZNF229, GLIPR2, MT3, TXNDC12,
SPATA24, LRIG3, PHF21A, SH3D19, SCAND3, RHOC, IFI30, RNF149, MIPEP, ATP1B4, S100A1, MAP3K4, PET117, B4GALNT2, ACP2, CYFIP1, KCNK1, SFXN4, ENPP7, APOBEC2, SNRPN, AFAP1L1, NDUFB6, EML1, MYBPC3,
PSME3IP1, GIPC3, TMEM132B, APLNR, CLP1, MSI1, MYCBPAP, PRR20A, SLCO3A1, GDPGP1, SPA17, ALMS1, ORAI1, PRSS27, SCYL1, ZNF281, PTPN23, LYRM7, HPS3, DZIP1L, XK, CSNK1G2, SLMAP, TRAF2, FBN2,
TJP3, SUN2, RHD, GLB1L, CDC45, KAZALD1, LMOD2, DEF8, ZNF502, DORIP1, TMEM51, SATB1, MYLK, SRP19, ABI3BP, CCNYL1, ARHGAP5, TSNAXIP1, RPL36, SNRPB, SUMF2, KCNQ1, AC092811, SLC30A7, POLE3,
SLC25A41, ILDR2, PABIR2, CPED1, TRIT1, CASP4, CYP7B1, ASB3, CCN2, RNF10, BCL3, DYNC1LI1, C1orf35, INVS, STXBP6, ELK4, TXNDC8, FAT1, FAM20B, TNFSF13B, VEZT, TECRL, TRIB1, CFDP1, DDX23,
TIMM23B, STK38, CADPS2, MIMS1, SMPDL3B, FRK, METAP2, TEN1, FBLN2, SCLY, USP25, MMAB, RDH13, ZCCHC14, LMAN2, WDR24, TSC2, LIG1, ADAM8, RARRES1, TUT4, SPAG8, PCDHB7, DGLUCY, SPCS2,
NAV2, CEP135, CCND3, COA6, MRAS, ZNF514, COL21A1, BSCL2, MCTS1, WDR97, AFTPH, SMC5, STK39, MBD3, HDHD5, SCNN1A, XPNPEP2, PIGH, CXCL8, SRF, MRPL2, TUSC3, GCNT1, SLC22A15, TMBIM1,
ERI3, RPL4, HSPA4L, SLC24A1, LANCL1, GPRASP3, MAGT1, STC2, DTNA, THSD1, NTAN1, CLASP2, SAC3D1, CCM2, TRIM23, PPP2R2D, RAMP3, LEPROTL1, PRKCZ, RRP9, TYMP, VGLL4, SLAMF7, FMNL2, THOC2,
RNF125, MARCKSL1, ACAP1, GLS, LTBP3, EIF2D, RPL7A, C8A, PDE8B, DAB2, TMED10, TNNC2, EVA1C, NSUN5, NAP1L2, OR5K4, VAMP4, BACH2, PRDX3, SAMD1, NDC80, MIS18BP1, OSR1, TBL1Y, HIVEP3,
UBR3, RCC1, ARAP1, ANAPC13, LDHB, EPB41L5, SLC35A3, SH3RF3, DIPK2B, ZNF33B, EP300, CIART, COASY, HLA-DQB1, PIP5K1A, KIF5A, TGFBRAP1, DBF4B, NSMF, TIMCC, USP24, KCNH5, TTPAL, SHANK2, FOSL2,
SLC16A5, CAP2, EIF4EBP1, ADGRL1, SLC35F6, HAPLN1, SH2D7, ADAM28, CELF2, TMEM100, CDH19, NOM1, MTUS2, SOX11, TAF1D, TLR2, ECI1, DCDC1, DNAH3, ZFR, CCL21, SCN4A, MYO7B, SRSF6, SRPK3
